Organism: Homo sapiens
Source: ChEA3 tissue library, retina
Content: genes co-expressed with the factor in samples of this tissue

Co-expressed genes (300):
SEPTIN5, NDN, TAFA5, ARHGAP4, EVL, PNMA3, ADGRL1, CHRNA4, HID1, SMDT1, GPRASP2, SYT3, SDR39U1, AC000041.10, DIRAS1, SALL2, RAB6B, DYNLL2, DENND6B, PHACTR1, SMPD3, IFT27, B3GAT1, DGCR6, MAGEE1,
BMERB1, USP11, BSCL2, APBB1, RAB11FIP4, LLNLR-285B5.1, FAM229B, RP11-364B14.3, APC2, PDXP, NDUFA6, MGAT3, KCTD2, LINGO1, CPT1C, ANGEL1, GNG3, ZFP3, RUNDC3A, GNAO1, CORO2B, GDI1, SLC24A3, ROGDI, ZSCAN18,
MAGED2, SNRPN, PDE9A, ATP9A, TCEAL5, CYFIP2, ZDHHC8BP, MCF2L, ISCA1, SOBP, MAP7D2, IGLON5, CLIP3, AIFM3, NGRN, MAGEF1, HDAC5, SSBP3, KIF5A, PNMA8B, MPO, APBA1, ZNF428, MAST1, CAMSAP3,
TAGLN3, ZNF362, SCRT2, SLC41A3, BACC1, WASH3P, NECTIN1, PTPRA, LRRC75B, IQSEC3, CABLES2, NOL4L, MAP6, CTNND2, SLC22A17, GABRA3, TBKBP1, SYT13, RIMS4, BBS1, SMIM45, LNX1, GLRA2, TPPP3, AP3S2,
MROH8, PACS2, RAP1GAP, ASPDH, PNMA6A, SPTBN2, NLGN3, KCNJ4, ATP1A3, KLHDC3, SLITRK2, EZHIP, ZNF135, HSPA12A, DGCR5, BCL9, DNAJC18, DTX1, ZIM2, GLT1D1, NRXN2, GBA2, PCIF1, DHPS, RTN1,
TTC9B, DPP6, PALM, VASH1, CCDC136, MRFAP1L1, ZNF629, PDZD4, MAPRE2, PIP4K2B, KIF3C, BSN, DAB2IP, TTYH1, CDIP1, NTSR1, ANK1, MTFR1L, PGBD5, SULT4A1, ATP6V1G2, TMEM175, CIRBP, KIF1A, GABARAPL2,
MAPRE3, EFR3B, COA3, SNN, NECAB3, ATP6V0A1, SKIC8, RBM23, FIZ1, RIT2, CHGB, ZNF671, CALB2, APC, KCNQ2, WBP1, SMIM10L2A, INPP5F, NLGN4X, DOK5, PLEKHA6, RFPL1, ZNF582, CAMTA1, GTPBP1,
BEX2, AP000344.4, PPP1R1C, PIANP, KLC4, MAGEL2, PEG3, CELF4, SLC17A6, ENDOV, ALPK3, DTX3, RTN3, NRG3, PCSK2, SNAP91, TCEA2, ZNF385A, RP11-96L14.7, PHF24, ANKS1A, ZNF772, MYT1, CHCHD10, PI4KA,
RAB3C, AC000095.9, PCBP3, ATP5PF, VAMP2, KCNC3, JPH4, PTPRN2, CSDC2, KCNA2, TUB, PPP1R16B, KLC1, ATP6V0B, RYR1, SEZ6L2, ATCAY, CCDC184, TPPP, VSTM2B, RNF157, ZFR2, ABHD14A, PRDX2, TCEAL2,
TMEM94, PCSK1N, CUX1, HMGN3, ATP5ME, WNK2, ABHD10, MAPK8IP2, APOO, ZNF71, PET100, DRD2, ULK2, CNTFR, COXFA4, NACAD, APBA2, NEFM, SMARCB1, ZNF521, SIRT3, GABBR1, CHST8, CEND1, TRH,
KNDC1, MPP2, ABHD16A, MYT1L, LMTK3, CACNG5, ELAVL3, ST8SIA3, CDC42EP4, RAB3A, KCTD15, IQSEC1, PNMA8A, RSPH1, ACHE, UNC13A, SV2A, LETM1P2, KAT5, DMRTC1B, NAP1L5, TENM1, GPCPD1, APOE, KAT8,
PIP4P1, SMARCA4, NEFL, RP1-161N10.1, SATB1, PRKCB, GNAZ, RAB33A, SHROOM2, SRRM3, SLC45A1, TCEAL6, TMEM230, INA, DRD5, NDRG4, NGB, ANKRD35, CLCN6, ZNF432, CERK, CALY, PHYHIPL, AMT, GABRB3

Transcription factor: ZSCAN1 (zinc finger and SCAN domain containing 1)
